GO term: glycosaminoglycan biosynthetic process
Species: Drosophila melanogaster
Database: Gene Ontology annotations
Description: The chemical reactions and pathways resulting in the formation of glycosaminoglycans, any one of a group of linear polysaccharides composed of repeating disaccharide units.
Identifier: GO:0006024
Synonyms: glycosaminoglycan anabolism; glycosaminoglycan biosynthesis; glycosaminoglycan formation; glycosaminoglycan synthesis
Parent terms: is a aminoglycan biosynthetic process; is a glycosaminoglycan metabolic process
Aspect: biological process
Evidence codes: IBA biological aspect of ancestor; IEA electronic annotation; IMP mutant phenotype

Genes annotated directly (4):
- beta3GalTII (beta-1,3-Galactosyltransferase II): involved in, IBA
- sfl (sulfateless): involved in, IMP PMID:10806213
- sgl (sugarless): involved in, IMP PMID:10806213; IBA; IEA
- ttv (tout-velu): involved in, IMP PMID:10644674; IMP PMID:10806213
